Organism: Homo sapiens
Source: miEAA, miRBase Family precursor

microRNAs (3):
- hsa-mir-374a
- hsa-mir-374b
- hsa-mir-374c

microRNA set: mir-374
